Gene list: Lipoma
Species: Homo sapiens
Database: Enrichr library Jensen DISEASES
Set type: genes associated with a disease
Resource: http://diseases.jensenlab.org/

Genes (18):
- NFIB (nuclear factor I B)
- MEN1 (menin 1)
- LHFPL6 (LHFPL tetraspan subfamily member 6)
- KIDINS220 (kinase D interacting substrate 220)
- MDM2 (MDM2 proto-oncogene)
- FGFR1 (fibroblast growth factor receptor 1)
- LPP (LIM domain containing preferred translocation partner in lipoma)
- ALX3 (ALX homeobox 3)
- CNTROB (centrobin, centriole duplication and spindle assembly protein)
- HMGA2 (high mobility group AT-hook 2)
- MT-TK (mitochondrially encoded tRNA lysine)
- ZDBF2 (zinc finger DBF-type containing 2)
- PLAG1 (PLAG1 zinc finger)
- CDK4 (cyclin dependent kinase 4)
- CD34 (CD34 molecule)
- MNX1 (motor neuron and pancreas homeobox 1)
- MRTFB (myocardin related transcription factor B)
- TPRG1 (tumor protein p63 regulated 1)
